GO term: negative regulation of chondrocyte differentiation
Species: Canis lupus familiaris
Database: Gene Ontology annotations
Description: Any process that stops, prevents, or reduces the frequency, rate or extent of chondrocyte differentiation.
Identifier: GO:0032331
Synonyms: down regulation of chondrocyte differentiation; down-regulation of chondrocyte differentiation; downregulation of chondrocyte differentiation
Parent terms: is a regulation of chondrocyte differentiation; is a negative regulation of cell differentiation; is a negative regulation of cartilage development
Regulates: negatively regulates chondrocyte differentiation
Child terms with annotated genes: negative regulation of chondrocyte development (2)
Aspect: biological process
Evidence codes: IEA electronic annotation; ISS sequence or structural similarity

Genes annotated directly (1):
- SOX9 (SRY-box transcription factor 9): involved in, ISS

Genes annotated directly: involved in, IEA (6):
ADAMTS12, CCN4, GDF5, GREM1, NKX3-2, SNAI2

Further genes annotated to more specific terms (2):
- RFLNA (refilin A)
- RFLNB (refilin B)
